Organism: Homo sapiens
Source: Gene Ontology annotations
Aspect: biological process
Evidence codes: IBA biological aspect of ancestor; IMP mutant phenotype

Genes annotated directly (3):
- RAB10 (RAB10, member RAS oncogene family): involved in, IMP PMID:23263280
- RAB3GAP1 (RAB3 GTPase activating protein catalytic subunit 1): involved in, IMP (has input RAB3GAP2; has input RAB18) PMID:24891604
- RAB3GAP2 (RAB3 GTPase activating non-catalytic protein subunit 2): involved in, IMP (has input RAB3GAP1; has input RAB18) PMID:24891604; IBA

GO term: establishment of protein localization to endoplasmic reticulum membrane
The directed movement of a protein to a specific location in the endoplasmic reticulum membrane.
Identifier: GO:0097051
Synonyms: establishment of protein localisation in endoplasmic reticulum membrane; establishment of protein localization in endoplasmic reticulum membrane
Parent terms: is a establishment of protein localization to endoplasmic reticulum; is a establishment of protein localization to membrane
